Organism: Gallus gallus
Source: miEAA, miRBase Seed family mature

microRNAs (2):
- gga-miR-132a-3p
- gga-miR-212-3p

microRNA set: AACAGUC
